# pseudouridine 5'-phosphatase activity

Organism: Xenopus tropicalis
Source: Gene Ontology annotations
Aspect: molecular function
Evidence codes: IEA electronic annotation

Catalysis of the reaction: pseudouridine 5'-phosphate + H2O = pseudouridine + phosphate.

Genes annotated directly (1):
- pudp (pseudouridine 5'-phosphatase): enables, IEA

Identifier: GO:1990738
Parent terms: is a phosphatase activity
